Organism: Xenopus laevis
Source: Alliance of Genome Resources disease annotations
Evidence codes: IEA electronic annotation

Associated genes (1):
- lrp2.L (LDL receptor related protein 2 L homeolog): implicated via orthology, IEA based on LRP2 (Hsa)

Disease: Donnai-Barrow syndrome
A syndrome that is characterized by facial and ocular abnormalities, sensorineural hearing loss, agenesis of the corpus callosum, variable intellectual disability, and proteinuria that has material basis in homozygous or compound heterozygous mutation in the LDL receptor related protein 2 gene (LRP2) on chromosome 2q31.
Identifier: DOID:0090144
Synonyms: DBS-FOAR syndrome; diaphragmatic hernia, exomphalos, absent corpus callosum, hypertelorism, myopia, and sensorineural deafness; diaphragmatic hernia, exomphalos, absent corpus callosum, hypertelorism, myopia, sensorineural deafness, and proteinuria; diaphragmatic hernia-exomphalos-corpus callosum agenesis; diaphragmatic hernia-exomphalos-hypertelorism syndrome; diaphragmatic hernia-hypertelorism-myopia-deafness syndrome
Parent terms: is a autosomal recessive disease; is a sensorineural hearing loss; is a myopia; is a syndrome; is a congenital diaphragmatic hernia; is a renal tubular transport disease; is a proteinuria; is a Agenesis of Corpus Callosum
